Organism: Schizosaccharomyces pombe
Source: PomBase single-locus phenotype annotations (part 1 of 2)

Genes whose perturbation gives this phenotype (508):
- aat1: aat1delta (deletion, cell growth assay) PMID:40402811
- acp2: acp2delta (deletion, cell growth assay) PMID:37787768
- adh1 (alcohol dehydrogenase Adh1): adh1delta (deletion, cell growth assay) PMID:37787768
- agp3: agp3delta (deletion, cell growth assay) PMID:37787768
- ale1: ale1delta (deletion, cell growth assay) PMID:37787768
- alg12: alg12delta (deletion, cell growth assay) PMID:37787768
- alg14: alg14delta (deletion, cell growth assay) PMID:37787768
- aly2: aly2delta (deletion, cell growth assay) PMID:37787768
- ams1: ams1delta (deletion, cell growth assay) PMID:37787768
- amt3: amt3delta (deletion, cell growth assay) PMID:37787768
- ank1: ank1delta (deletion, cell growth assay) PMID:34984977; ank1delta (deletion, cell growth assay) PMID:37787768
- apl1: apl1delta (deletion, cell growth assay) PMID:37787768
- apl3: apl3delta (deletion, cell growth assay) PMID:37787768
- aps1: aps1delta (deletion, cell growth assay) PMID:37787768
- aps2: aps2delta (deletion, cell growth assay) PMID:34984977
- apt1: apt1delta (deletion, cell growth assay) PMID:37787768
- arg41: arg41delta (deletion, cell growth assay) PMID:37787768
- aru1 (arginase Aru1): aru1delta (deletion, cell growth assay) PMID:37787768
- atf1: atf1delta (deletion, cell growth assay) PMID:37787768
- atg11: atg11delta (deletion, cell growth assay) PMID:37787768
- atg22 (vacuolar amino acid transmembrane transporter Atg22): atg22delta (deletion, cell growth assay) PMID:37787768
- atp25: atp25delta (deletion, cell growth assay) PMID:37787768
- atp3: atp3delta (deletion, cell growth assay) PMID:37787768
- atp7: atp7delta (deletion, cell growth assay) PMID:37787768
- atx1: atx1delta (deletion, cell growth assay) PMID:37787768
- avt5: avt5delta (deletion, cell growth assay) PMID:37787768
- ayr1: ayr1delta (deletion, cell growth assay) PMID:37787768
- bcp1: bcp1delta (deletion, cell growth assay) PMID:37787768
- bhd1: bhd1delta (deletion, cell growth assay) PMID:37787768
- bqt1: bqt1delta (deletion, cell growth assay) PMID:37787768
- brl1: brl1delta (deletion, cell growth assay) PMID:37787768
- brl2: brl2delta (deletion, cell growth assay) PMID:37787768
- bud20: bud20delta (deletion, cell growth assay) PMID:37787768
- bud6: bud6delta (deletion, cell growth assay) PMID:37787768
- bzz1: bzz1delta (deletion, cell growth assay) PMID:37787768
- caf1: caf1delta (deletion, cell growth assay) PMID:37787768
- cap1: cap1delta (deletion, cell growth assay) PMID:37787768
- cay1: cay1delta (deletion, cell growth assay) PMID:37787768
- cbf12: cbf12delta (deletion, cell growth assay) PMID:37787768
- cbh1: cbh1delta (deletion, cell growth assay) PMID:37787768
- cbp1: cbp1delta (deletion, cell growth assay) PMID:37787768
- cbp7: cbp7delta (deletion, cell growth assay) PMID:37787768
- cbs2: cbs2delta (deletion, cell growth assay) PMID:37787768
- cdb4: cdb4delta (deletion, cell growth assay) PMID:34984977; cdb4delta (deletion, cell growth assay) PMID:37787768
- cdk11: cdk11delta (deletion, cell growth assay) PMID:37787768
- cfh4: cfh4delta (deletion, cell growth assay) PMID:37787768
- cid11: cid11delta (deletion, cell growth assay) PMID:37787768
- cid12: cid12delta (deletion, cell growth assay) PMID:37787768
- cid16: cid16delta (deletion, cell growth assay) PMID:37787768
- cip2: cip2delta (deletion, cell growth assay) PMID:37787768
- cis4: cis4delta (deletion, cell growth assay) PMID:37787768
- cit1: cit1delta (deletion, cell growth assay) PMID:37787768
- cki2: cki2delta (deletion, cell growth assay) PMID:37787768
- cms1: cms1delta (deletion, cell growth assay) PMID:37787768
- coa6: coa6delta (deletion, cell growth assay) PMID:37787768
- cox18: cox18delta (deletion, cell growth assay) PMID:37787768
- cox19: cox19delta (deletion, cell growth assay) PMID:37787768
- coy1: coy1delta (deletion, cell growth assay) PMID:37787768
- cps1: cps1delta (deletion, cell growth assay) PMID:37787768
- csn2: csn2delta (deletion, cell growth assay) PMID:37787768
- cta3: cta3delta (deletion, cell growth assay) PMID:37787768
- cta4: cta4delta (deletion, cell growth assay) PMID:37787768
- cti1: cti1delta (deletion, cell growth assay) PMID:37787768
- ctu1 (cytosolic thiouridylase subunit Ctu1): ctu1delta (deletion, cell growth assay) PMID:37787768
- cue1: cue1delta (deletion, cell growth assay) PMID:37787768
- cwf16: cwf16delta (deletion, cell growth assay) PMID:37787768
- cyc2: cyc2delta (deletion, cell growth assay) PMID:37787768
- cyt2: cyt2delta (deletion, cell growth assay) PMID:37787768
- dal1 (ureidoglycolate hydrolase): dal1delta (deletion, cell growth assay) PMID:37787768
- dal52: dal52delta (deletion, cell growth assay) PMID:37787768
- dam1: dam1delta (deletion, cell growth assay) PMID:37787768
- dbp3: dbp3delta (deletion, cell growth assay) PMID:37787768
- dbr1 (RNA lariat debranching enzyme Dbr1): dbr1delta (deletion, cell growth assay) PMID:37787768
- dca7: dca7delta (deletion, cell growth assay) PMID:37787768
- dcw1: dcw1delta (deletion, cell growth assay) PMID:37787768
- def1: def1delta (deletion, cell growth assay) PMID:37787768
- dga1: dga1delta (deletion, cell growth assay) PMID:37787768
- dip1: dip1delta (deletion, cell growth assay) PMID:37787768
- dld2: dld2delta (deletion, cell growth assay) PMID:37787768
- doa10: doa10delta (deletion, cell growth assay) PMID:37787768
- dom34 (translation release factor eRF1 family protein): dom34delta (deletion, cell growth assay) PMID:37787768
- dri1 (RNA-binding protein involved in heterochromatin assembly Dri1): dri1delta (deletion, cell growth assay) PMID:37787768
- dsc2: dsc2delta (deletion, cell growth assay) PMID:37787768
- dsk1: dsk1delta (deletion, cell growth assay) PMID:37787768
- duf89: duf89delta (deletion, cell growth assay) PMID:37787768
- eaf6: eaf6delta (deletion, cell growth assay) PMID:37787768
- efm2 (methyltransferase Rrg1): efm2delta (deletion, cell growth assay) PMID:37787768
- eif21: eif21delta (deletion, cell growth assay) PMID:37787768
- eki1: eki1delta (deletion, cell growth assay) PMID:37787768
- ell1: ell1delta (deletion, cell growth assay) PMID:37787768
- emi5: sdh5delta (deletion, cell growth assay) PMID:37787768
- emp46 (lectin family glycoprotein receptor): emp43delta (deletion, cell growth assay) PMID:37787768
- erm2: erm2delta (deletion, cell growth assay) PMID:37787768
- erv2: erv2delta (deletion, cell growth assay) PMID:37787768
- erv41: erv41delta (deletion, cell growth assay) PMID:37787768
- esc1: esc1delta (deletion, cell growth assay) PMID:37787768
- eta2: eta2delta (deletion, cell growth assay) PMID:37787768
- eti1: eti1delta (deletion, cell growth assay) PMID:37787768
- fft2: fft2delta (deletion, cell growth assay) PMID:37787768
- fig4: fig4delta (deletion, cell growth assay) PMID:37787768
- fit1: fit1delta (deletion, cell growth assay) PMID:37787768
- fmo1: fmo1delta (deletion, cell growth assay) PMID:37787768
- frp1: frp1delta (deletion, cell growth assay) PMID:37787768
- ftm4: ftm4delta (deletion, cell growth assay) PMID:37787768
- ftp105: hid1delta (deletion, cell growth assay) PMID:37787768
- fus1: fus1delta (deletion, cell growth assay) PMID:37787768
- gcn5: gcn5delta (deletion, cell growth assay) PMID:37787768
- gcs2: gcs2delta (deletion, cell growth assay) PMID:37787768
- gde1: gde1delta (deletion, cell growth assay) PMID:37787768
- gdh2: gdh2delta (deletion, cell growth assay) PMID:37787768
- gdt1: gdt1delta (deletion, cell growth assay) PMID:37787768
- gef1: gef1delta (deletion, cell growth assay) PMID:37787768
- gep3: gep3delta (deletion, cell growth assay) PMID:37787768
- get1: get1delta (deletion, cell growth assay) PMID:37787768
- ggg1: ggg1delta (deletion, cell growth assay) PMID:37787768
- ght5: ght5delta (deletion, cell growth assay) PMID:37787768
- gid1: gid1delta (deletion, cell growth assay) PMID:37787768
- git5: git5delta (deletion, cell growth assay) PMID:37787768
- glc8: glc8delta (deletion, cell growth assay) PMID:37787768
- glo1: glo1delta (deletion, cell growth assay) PMID:37787768
- gls2 (glucan 1,3-alpha-glucosidase Gls2): gls2delta (deletion, cell growth assay) PMID:37787768
- gpp74 (VPS74p family protein): gpp74delta (deletion, cell growth assay) PMID:37787768
- grx1: grx1delta (deletion, cell growth assay) PMID:37787768
- hal4: hal4delta (deletion, cell growth assay) PMID:37787768
- ham1: ham1delta (deletion, cell growth assay) PMID:37787768
- hba1: hba1delta (deletion, cell growth assay) PMID:37787768
- hbs1: hbs1delta (deletion, cell growth assay) PMID:37787768
- hdd1: hdd1delta (deletion, cell growth assay) PMID:34984977
- hel2 (ubiquitin-protein ligase E3): rqt1delta (deletion, cell growth assay) PMID:37787768
- hgh1: hgh1delta (deletion, cell growth assay) PMID:34984977
- hhf1: hhf1delta (deletion, cell growth assay) PMID:37787768
- his1: his1delta (deletion, cell growth assay) PMID:37787768
- hit1: hit1delta (deletion, cell growth assay) PMID:37787768
- hot13: hot13delta (deletion, cell growth assay) PMID:37787768
- hpt1: hpt1delta (deletion, cell growth assay) PMID:37787768
- hpz1: hpz1delta (deletion, cell growth assay) PMID:37787768
- hpz2: hpz2delta (deletion, cell growth assay) PMID:37787768
- hul5 (ubiquitin-protein ligase E3): hul5delta (deletion, cell growth assay) PMID:37787768
- ies6 (Ino80 complex subunit Les6): ies6delta (deletion, cell growth assay) PMID:37787768
- ifh1: crf1delta (deletion, cell growth assay) PMID:37787768
- ilv5: ilv5delta (deletion, cell growth assay) PMID:37787768
- imt3: imt3delta (deletion, cell growth assay) PMID:37787768
- ire1: ire1delta (deletion, cell growth assay) PMID:37787768
- isp7: isp7delta (deletion, cell growth assay) PMID:37787768
- izh3: izh3delta (deletion, cell growth assay) PMID:37787768
- jmj2: jmj2delta (deletion, cell growth assay) PMID:37787768
- ker1: ker1delta (deletion, cell growth assay) PMID:37787768
- kex1: kex1delta (deletion, cell growth assay) PMID:37787768
- kpa1: kpa1delta (deletion, cell growth assay) PMID:37787768
- lag1: lag1delta (deletion, cell growth assay) PMID:37787768
- lap2: lap2delta (deletion, cell growth assay) PMID:37787768
- leo1: leo1delta (deletion, cell growth assay) PMID:37787768
- lys1: lys1delta (deletion, cell growth assay) PMID:37787768
- mac1: mac1delta (deletion, cell growth assay) PMID:37787768
- mam1 (M-factor transmembrane transporter Mam1): mam1delta (deletion, cell growth assay) PMID:37787768
- mbx2: mbx2delta (deletion, cell growth assay) PMID:37787768
- mcp3: mcp3delta (deletion, cell growth assay) PMID:37787768
- mcp4: mcp4delta (deletion, cell growth assay) PMID:37787768
- mde6: mde6delta (deletion, cell growth assay) PMID:37787768
- mde7: mde7delta (deletion, cell growth assay) PMID:37787768
- med13 (mediator complex subunit Med13): med13delta (deletion, cell growth assay) PMID:37787768
- mek1: mek1delta (deletion, cell growth assay) PMID:37787768
- met10: met10delta (deletion, cell growth assay) PMID:37787768
- mib1: mib1delta (deletion, cell growth assay) PMID:37787768
- mil1: mil1delta (deletion, cell growth assay) PMID:37787768
- mim1: mim1delta (deletion, cell growth assay) PMID:37787768
- miy1: miy1delta (deletion, cell growth assay) PMID:37787768
- moc3: moc3delta (deletion, cell growth assay) PMID:34984977
- mok12: mok12delta (deletion, cell growth assay) PMID:37787768
- mpa1: mpa1delta (deletion, cell growth assay) PMID:37787768
- mpd1: mpd1delta (deletion, cell growth assay) PMID:37787768
- mpd2: mpd2delta (deletion, cell growth assay) PMID:37787768
- mrpl39: mrpl39delta (deletion, cell growth assay) PMID:34984977
- mrx11: mrx11delta (deletion, cell growth assay) PMID:37787768
- mrz1: mrz1delta (deletion, cell growth assay) PMID:37787768
- mtf2: mtf2delta (deletion, cell growth assay) PMID:37787768
- mtl2: mtl2delta (deletion, cell growth assay) PMID:37787768
- mug121: mug121delta (deletion, cell growth assay) PMID:37787768
- mug147: mug147delta (deletion, cell growth assay) PMID:37787768
- mug168: mug168delta (deletion, cell growth assay) PMID:37787768
- mug178: mug178delta (deletion, cell growth assay) PMID:37787768
- mug184: mug184delta (deletion, cell growth assay) PMID:37787768
- mug37: mug37delta (deletion, cell growth assay) PMID:37787768
- mug4 (protein mug4): mug4delta (deletion, cell growth assay) PMID:37787768
- mug70: mug70delta (deletion, cell growth assay) PMID:37787768
- mxr1: mxr1delta (deletion, cell growth assay) PMID:37787768
- myo52: myo52delta (deletion, cell growth assay) PMID:37787768
- nab2: nab2delta (deletion, cell growth assay) PMID:37787768
- nas2: nas2delta (deletion, cell growth assay) PMID:37787768
- nat10: nat10delta (deletion, cell growth assay) PMID:37787768
- ncRNA.1343: ncRNA-1343delta (deletion, cell growth assay) PMID:34984977
- nde1: nde1delta (deletion, cell growth assay) PMID:37787768
- new14: new14delta (deletion, cell growth assay) PMID:37787768
- new20: new20delta (deletion, cell growth assay) PMID:37787768
- nhp6 (High-mobility group non-histone chromatin protein): nhp6delta (deletion, cell growth assay) PMID:37787768
- nnt1: efm7delta (deletion, cell growth assay) PMID:37787768
- nog2: nog2delta (deletion, cell growth assay) PMID:37787768
- nop52: nop52delta (deletion, cell growth assay) PMID:37787768
- not11: not11delta (deletion, cell growth assay) PMID:37787768
- npr2: npr2delta (deletion, cell growth assay) PMID:37787768
- nrk1: nrk1delta (deletion, cell growth assay) PMID:37787768
- ntp1: ntp1delta (deletion, cell growth assay) PMID:37787768
- ntu1: ntu1delta (deletion, cell growth assay) PMID:37787768
- nup184: nup184delta (deletion, cell growth assay) PMID:37787768
- ofd2 (2-oxoglutarate-Fe(2+) oxygenase superfamily protein Ofd2): ofd2delta (deletion, cell growth assay) PMID:37787768
- otg2: otg2delta (deletion, cell growth assay) PMID:37787768
- otg3: otg3delta (deletion, cell growth assay) PMID:37787768
- pab2: pab2delta (deletion, cell growth assay) PMID:37787768
- paf1: paf1delta (deletion, cell growth assay) PMID:37787768
- pan1: pan1delta (deletion, cell growth assay) PMID:37787768
- pan2: pan2delta (deletion, cell growth assay) PMID:37787768
- par2: par2delta (deletion, cell growth assay) PMID:37787768
- pcf2: pcf2delta (deletion, cell growth assay) PMID:37787768
- pcr1 (DNA-binding transcription factor Pcr1): pcr1delta (deletion, cell growth assay) PMID:37787768
- pdc1: pdc1delta (deletion, cell growth assay) PMID:37787768
- pdi3: pdi3delta (deletion, cell growth assay) PMID:37787768
- pdp3 (PWWP domain-containing protein): pdp3delta (deletion, cell growth assay) PMID:37787768
- pdt1: pdt1delta (deletion, cell growth assay) PMID:37787768
- pex14: pex14delta (deletion, cell growth assay) PMID:37787768
- pex5 (peroxisomal targeting signal receptor Pex5): pex5delta (deletion, cell growth assay) PMID:37787768
- pex8 (protein Pex8): pex8delta (deletion, cell growth assay) PMID:37787768
- pfd3: pfd3delta (deletion, cell growth assay) PMID:37787768
- pfl3: pfl3delta (deletion, cell growth assay) PMID:37787768
- pgt1 (plasma membrane glutathione transmembrane transporter Pgt1): pgt1delta (deletion, cell growth assay) PMID:37787768
- phb1: phb1delta (deletion, cell growth assay) PMID:37787768
- pho1: pho1delta (deletion, cell growth assay) PMID:37787768
- pho7: pho7delta (deletion, cell growth assay) PMID:37787768
- pho8: pho8delta (deletion, cell growth assay) PMID:37787768
- pho841: pho841delta (deletion, cell growth assay) PMID:37787768
- pho843: pho843delta (deletion, cell growth assay) PMID:37787768
- php2: php2delta (deletion, cell growth assay) PMID:34984977; php2delta (deletion, cell growth assay) PMID:37787768
- pib2: pib2delta (deletion, cell growth assay) PMID:34984977; pib2delta (deletion, cell growth assay) PMID:37787768
- pka1: pka1delta (deletion, cell growth assay) PMID:37787768
- pkl1: pkl1delta (deletion, cell growth assay) PMID:37787768
- plb1: plb1delta (deletion, cell growth assay) PMID:34984977
- plb2: plb2delta (deletion, cell growth assay) PMID:37787768
- plc1: plc1delta (deletion, cell growth assay) PMID:37787768
- plt1: plt1delta (deletion, cell growth assay) PMID:37787768
- pmc1: pmc1delta (deletion, cell growth assay) PMID:37787768
- pmr1: pmr1delta (deletion, cell growth assay) PMID:37787768
- pof11: pof11delta (deletion, cell growth assay) PMID:37787768
- pof13: pof13delta (deletion, cell growth assay) PMID:37787768
- pom1: pom1delta (deletion, cell growth assay) PMID:37787768
- por1: por1delta (deletion, cell growth assay) PMID:37787768
- ppa1: ppa1delta (deletion, cell growth assay) PMID:37787768
- ppk26: pan302delta (deletion, cell growth assay) PMID:37787768
- ppk38: ppk38delta (deletion, cell growth assay) PMID:37787768
- ppk9: ppk9delta (deletion, cell growth assay) PMID:37787768
- ppn1 (cleavage and polyadenylation specificity factor complex-associated protein): ppn1delta (deletion, cell growth assay) PMID:37787768
- prl59: prl59+ (wild_type, Overexpression, cell growth assay) PMID:34984977
- psl1 (pho85 family cyclin): psl1delta (deletion, cell growth assay) PMID:37787768
- psp3: psp3delta (deletion, cell growth assay) PMID:37787768
- ptc2: ptc2delta (deletion, cell growth assay) PMID:37787768
- ptc4: ptc4delta (deletion, cell growth assay) PMID:37787768
- pth3: pth3delta (deletion, cell growth assay) PMID:37787768
- pub3: pub3delta (deletion, cell growth assay) PMID:37787768
- pus2: pus2delta (deletion, cell growth assay) PMID:37787768
- pus3 (tRNA pseudouridine synthase): pus3delta (deletion, cell growth assay) PMID:37787768
- pus4: pus4delta (deletion, cell growth assay) PMID:37787768
- pvg2: pvg2delta (deletion, cell growth assay) PMID:37787768
- pvg3: pvg3delta (deletion, cell growth assay) PMID:37787768
- pvg5: pvg5delta (deletion, cell growth assay) PMID:37787768
- pxd1: pxd1delta (deletion, cell growth assay) PMID:37787768
- pxr1: pxr1delta (deletion, cell growth assay) PMID:37787768
- qcr2: qcr2delta (deletion, cell growth assay) PMID:37787768

Phenotype: resistance to bleomycin
An increased chemical resistance phenotype observed in the vegetative growth phase of the life cycle in which cells grow in the presence of a higher concentration of bleomycin than normal.
Identifier: FYPO:0009031
Synonyms: resistance to bleomycin during vegetative growth; resistant to bleomycin
Parent terms: is a increased resistance to chemical during vegetative growth
